V4R
Caenorhabditis elegans, Alliance of Genome Resources curated wild-type expression

Seam hypodermal cell, postembryonic blast cell

Identifier: WBbt:0004892
Parent terms: is a seam cell; is a V cell

Genes expressed here (21):
- kcnl-2 (Calmodulin-binding domain-containing protein): (Nematoda Life Stage, in situ reporter) PMID:24040423
- dpy-19 (C-mannosyltransferase dpy-19): (Nematoda Life Stage, in situ reporter) PMID:11023868
- lin-14 (Protein lin-14): (Nematoda Life Stage, immunohistochemistry) PMID:1916265; (Nematoda Life Stage, immunohistochemistry) PMID:2922060
- pal-1 (Homeobox protein pal-1): (embryo Ce, in situ reporter) PMID:31923384
- nhr-25 (Nuclear hormone receptor family member nhr-25): (Nematoda Life Stage, in situ reporter) PMID:10772806
- cdh-3 (Cadherin-3): (Nematoda Life Stage, in situ reporter) PMID:9012534
- nhr-168 (Nuclear Hormone Receptor family): (Nematoda Life Stage, in situ reporter) PMID:11997343
- peb-1 (FLYWCH-type zinc finger-containing protein peb-1): (Nematoda Life Stage, immunohistochemistry) PMID:15581870
- daf-3 (Smad protein daf-3): (Nematoda Life Stage, in situ reporter) PMID:9334330
- egl-18 (Putative transcription factor egl-18): (Nematoda Life Stage, in situ reporter) PMID:23633508
- scc-1 (Sister chromatid cohesion protein 1): (Nematoda Life Stage, immunohistochemistry) PMID:12808038
- cam-1 (Tyrosine-protein kinase receptor cam-1): (Nematoda Life Stage, in situ reporter) PMID:10476968
- ceh-20 (Homeobox protein ceh-20): (Nematoda Life Stage, in situ reporter) PMID:15750187
- cki-1 (Cyclin-dependent kinase inhibitor 1): (Nematoda Life Stage, in situ reporter) PMID:9716524
- rnt-1 (Runt-related transcription factor rnt-1): (Nematoda Life Stage, in situ reporter) PMID:16236764
- hbl-1 (C2H2-type domain-containing protein;Hunchback-like protein): (Nematoda Life Stage, in situ reporter) PMID:9917360
- ceh-16 (Homeobox protein engrailed-like ceh-16): (Nematoda Life Stage, in situ reporter) PMID:15659483
- cye-1 (G1/S-specific cyclin-E): (Nematoda Life Stage, immunohistochemistry) PMID:12606285
- vab-1 (Ephrin receptor 1): (Nematoda Life Stage, in situ reporter) PMID:22197242
- plx-1 (Sema domain-containing protein): (Nematoda Life Stage, in situ reporter) PMID:11959816
- lin-22 (Helix-loop-helix protein lin-22): (L2 larva Ce, RNA in situ) PMID:29108019
